GO term: telomere maintenance in response to DNA damage
Species: Homo sapiens
Database: Gene Ontology annotations
Description: Any process that occur in response to the presence of critically short or damaged telomeres.
Identifier: GO:0043247
Synonyms: DNA damage response, telomere maintenance
Parent terms: is a telomere maintenance; is a DNA damage response
Child terms with annotated genes: protection from non-homologous end joining at telomere (6); telomere maintenance via base-excision repair (1)
Aspect: biological process
Evidence codes: IBA biological aspect of ancestor; IDA direct assay; IEA electronic annotation; ISS sequence or structural similarity; NAS non-traceable author statement

Genes annotated directly (9):
- SHLD2 (shieldin complex subunit 2): involved in, NAS PMID:29656893
- SHLD3 (shieldin complex subunit 3): involved in, NAS PMID:29656893
- NBN (nibrin): involved in, IDA PMID:28216226; IEA
- SHLD1 (shieldin complex subunit 1): involved in, NAS PMID:29656893
- RTEL1 (regulator of telomere elongation helicase 1): involved in, ISS; IEA
- PPP1CA (protein phosphatase 1 catalytic subunit alpha): involved in, IDA PMID:28216226
- RIF1 (replication timing regulatory factor 1): involved in, IDA PMID:15583028
- MAD2L2 (mitotic arrest deficient 2 like 2): involved in, NAS PMID:29656893
- CDK2 (cyclin dependent kinase 2): involved in, IDA PMID:28216226; IBA

Complexes and other annotated entities (1):
- Shieldin complex: involved in, NAS PMID:29656893

Further genes annotated to more specific terms (6):
ACD, APEX1, TERF2IP, TERF2, DCLRE1B, TFIP11
